VxPx cargo-targeting to cilium
Homo sapiens, Harmonizome dataset Reactome Pathways 2024

Link: https://reactome.org/PathwayBrowser/#/R-HSA-5620916
Set type: pathway
Association: protein-pathway associations from curated pathways
Measurement: association by literature curation

Genes (21):
EXOC2, RAB3IP, CNGA4, RAB8A, ARF4, EXOC8, EXOC4, CNGB1, EXOC3, RHO, EXOC7, GBF1, CNGA2, RAB11A, PKD1, ASAP1, EXOC1, RAB11FIP3, PKD2, EXOC6, EXOC5
